Gene list: twins
Species: Homo sapiens
Database: Harmonizome dataset GeneRIF Biological Term Annotations
Set type: biological term
Association: gene-biological term associations from literature-supported statements describing functions of genes
Measurement: association by literature curation

Genes (96):
- ABCG8 (ATP binding cassette subfamily G member 8)
- ADAM12 (ADAM metallopeptidase domain 12)
- ADM (adrenomedullin)
- AGA (aspartylglucosaminidase)
- ALPL (alkaline phosphatase, biomineralization associated)
- ANGPTL4 (angiopoietin like 4)
- APOA1 (apolipoprotein A1)
- AR (androgen receptor)
- ATN1 (atrophin 1)
- AVP (arginine vasopressin)
- BRCA1 (BRCA1 DNA repair associated)
- CD36 (CD36 molecule (CD36 blood group))
- CDKN2A (cyclin dependent kinase inhibitor 2A)
- CEBPA (CCAAT enhancer binding protein alpha)
- CFTR (CF transmembrane conductance regulator)
- CGB3 (chorionic gonadotropin subunit beta 3)
- CGB5 (chorionic gonadotropin subunit beta 5)
- CHD7 (chromodomain helicase DNA binding protein 7)
- CHRNB2 (cholinergic receptor nicotinic beta 2 subunit)
- COL4A1 (collagen type IV alpha 1 chain)
- COQ2 (coenzyme Q2, polyprenyltransferase)
- COX7A1 (cytochrome c oxidase subunit 7A1)
- CTSL (cathepsin L)
- CYP27B1 (cytochrome P450 family 27 subfamily B member 1)
- DCX (doublecortin)
- EDN1 (endothelin 1)
- EPO (erythropoietin)
- ERVW-1 (endogenous retrovirus group W member 1, envelope)
- F7 (coagulation factor VII)
- FGFR3 (fibroblast growth factor receptor 3)
- FH (fumarate hydratase)
- FLT1 (fms related receptor tyrosine kinase 1)
- FMR1 (fragile X messenger ribonucleoprotein 1)
- GDF5 (growth differentiation factor 5)
- GDF9 (growth differentiation factor 9)
- GJB2 (gap junction protein beta 2)
- GRN (granulin precursor)
- GYS1 (glycogen synthase 1)
- HBA1 (hemoglobin subunit alpha 1)
- HLA-B (major histocompatibility complex, class I, B)
- HNF4A (hepatocyte nuclear factor 4 alpha)
- HPRT1 (hypoxanthine phosphoribosyltransferase 1)
- IDUA (alpha-L-iduronidase)
- IGF1 (insulin like growth factor 1)
- IGF2 (insulin like growth factor 2)
- IGFBP1 (insulin like growth factor binding protein 1)
- IL6R (interleukin 6 receptor)
- INS (insulin)
- ITGA2 (integrin subunit alpha 2)
- JAK2 (Janus kinase 2)
- KCND2 (potassium voltage-gated channel subfamily D member 2)
- KIT (KIT proto-oncogene, receptor tyrosine kinase)
- KRIT1 (KRIT1 ankyrin repeat containing)
- LEP (leptin)
- LEPR (leptin receptor)
- LGALS13 (galectin 13)
- LMNA (lamin A/C)
- LRRK2 (leucine rich repeat kinase 2)
- MAOA (monoamine oxidase A)
- MC1R (melanocortin 1 receptor)
- MECP2 (methyl-CpG binding protein 2)
- MSRB1 (methionine sulfoxide reductase B1)
- MYT1L (myelin transcription factor 1 like)
- NCAM1 (neural cell adhesion molecule 1)
- NF1 (neurofibromin 1)
- NOD2 (nucleotide binding oligomerization domain containing 2)
- NOTCH3 (notch receptor 3)
- NPPB (natriuretic peptide B)
- NTRK2 (neurotrophic receptor tyrosine kinase 2)
- PAPPA (pappalysin 1)
- PAX2 (paired box 2)
- PHLDA2 (pleckstrin homology like domain family A member 2)
- PPARG (peroxisome proliferator activated receptor gamma)
- PRRT2 (proline rich transmembrane protein 2)
- PTGS1 (prostaglandin-endoperoxide synthase 1)
- PTGS2 (prostaglandin-endoperoxide synthase 2)
- PTPN1 (protein tyrosine phosphatase non-receptor type 1)
- PTPRJ (protein tyrosine phosphatase receptor type J)
- RELN (reelin)
- SCN1A (sodium voltage-gated channel alpha subunit 1)
- SCN2A (sodium voltage-gated channel alpha subunit 2)
- SERPINA12 (serpin family A member 12)
- SFTPB (surfactant protein B)
- SHBG (sex hormone binding globulin)
- SLC6A3 (solute carrier family 6 member 3)
- SLC6A4 (solute carrier family 6 member 4)
- SNAP25 (synaptosome associated protein 25)
- SNTG2 (syntrophin gamma 2)
- SOX11 (SRY-box transcription factor 11)
- SPP1 (secreted phosphoprotein 1)
- SRY (sex determining region Y)
- TAS2R38 (taste 2 receptor member 38)
- TGFB1 (transforming growth factor beta 1)
- THRB (thyroid hormone receptor beta)
- UGT1A1 (UDP glucuronosyltransferase family 1 member A1)
- VEGFA (vascular endothelial growth factor A)
